# resistance to chemicals: normal (amphotericin B)

Organism: Candida albicans SC5314
Source: Candida Genome Database phenotype annotations

Genes whose perturbation gives this phenotype (9):
- VPS28 (ESCRT-I subunit protein): null, homozygous diploid, classical genetics PMID:17005841
- PMT6 (dolichyl-phosphate-mannose-protein mannosyltransferase): null, homozygous diploid, classical genetics PMID:10809683
- SSD1 (mRNA-binding translational repressor): null, homozygous diploid, classical genetics PMID:18515753
- PMT1 (dolichyl-phosphate-mannose-protein mannosyltransferase): null, heterozygous diploid, classical genetics PMID:9694829; null, homozygous diploid, classical genetics PMID:9694829
- NIK1 (Nik1p): null, homozygous diploid, classical genetics PMID:11270409
- PLB1 (Plb1p): null, homozygous diploid, classical genetics PMID:9748287
- SNF7 (ESCRT-III subunit protein): null, homozygous diploid, classical genetics PMID:17005841
- XOG1 (glucan 1,3-beta-glucosidase): null, homozygous diploid, classical genetics PMID:9308184
- UTR2 (Utr2p): null, homozygous diploid, classical genetics PMID:15042589

Parent terms: is a resistance to chemicals: normal
